# GO0004714 transmembrane receptor protein tyrosine kinase activity

Organism: Homo sapiens
Source: miEAA, miRWalk GO mature

microRNAs (77):
hsa-miR-617, hsa-miR-16-5p, hsa-miR-96-5p, hsa-miR-221-3p, hsa-miR-27a-3p, hsa-let-7b-5p, hsa-miR-222-3p, hsa-miR-199b-5p, hsa-miR-29a-3p, hsa-miR-124-3p, hsa-miR-24-3p, hsa-miR-150-5p, hsa-miR-100-5p, hsa-miR-128-3p, hsa-let-7f-5p, hsa-miR-19b-1-5p, hsa-miR-331-3p, hsa-miR-133a-3p, hsa-miR-126-3p, hsa-miR-30a-5p, hsa-miR-198, hsa-miR-26b-5p, hsa-miR-155-5p, hsa-miR-199a-5p, hsa-miR-186-5p,
hsa-miR-302d-3p, hsa-miR-324-5p, hsa-miR-372-3p, hsa-miR-509-3p, hsa-miR-625-5p, hsa-miR-384, hsa-miR-7-5p, hsa-miR-133b, hsa-miR-215-5p, hsa-miR-20b-5p, hsa-miR-335-5p, hsa-miR-301b-3p, hsa-miR-326, hsa-miR-98-5p, hsa-miR-151a-3p, hsa-miR-1-3p, hsa-miR-146b-5p, hsa-miR-345-5p, hsa-miR-192-5p, hsa-miR-424-5p, hsa-miR-132-3p, hsa-miR-1260b, hsa-miR-22-3p, hsa-let-7a-5p, hsa-miR-146a-5p,
hsa-miR-181c-5p, hsa-miR-93-3p, hsa-miR-765, hsa-miR-330-3p, hsa-miR-542-5p, hsa-miR-185-5p, hsa-miR-200c-3p, hsa-miR-125a-5p, hsa-miR-548d-3p, hsa-miR-421, hsa-miR-19b-3p, hsa-miR-485-3p, hsa-miR-940, hsa-miR-375-3p, hsa-miR-31-5p, hsa-miR-19a-3p, hsa-miR-559, hsa-miR-193b-3p, hsa-miR-205-5p, hsa-miR-92a-3p, hsa-miR-200b-3p, hsa-miR-21-5p, hsa-miR-140-5p, hsa-miR-125b-5p, hsa-miR-34a-5p,
hsa-miR-9-5p, hsa-miR-615-3p
